Organism: Gallus gallus
Source: Gene Ontology annotations
Aspect: biological process
Evidence codes: IEA electronic annotation

Genes annotated directly (1):
- GAS6 (growth arrest specific 6): involved in, IEA

GO term: negative regulation of dendritic cell apoptotic process
Any process that stops, prevents or reduces the frequency, rate or extent of dendritic cell apoptotic process.
Identifier: GO:2000669
Parent terms: is a negative regulation of leukocyte apoptotic process; is a regulation of dendritic cell apoptotic process
Regulates: negatively regulates dendritic cell apoptotic process
